Organism: Rattus norvegicus
Source: Gene Ontology annotations
Aspect: biological process
Evidence codes: IEA electronic annotation; ISO sequence orthology

Genes annotated directly (2):
- Itga4 (integrin subunit alpha 4): involved in, IEA; ISO
- Itgb7 (integrin subunit beta 7): involved in, IEA; ISO

GO term: cell-matrix adhesion involved in ameboidal cell migration
The binding of a cell to the extracellular matrix that contributes to the directed movement of an ameboid cell.
Identifier: GO:0003366
Parent terms: is a cell-matrix adhesion; part of ameboidal-type cell migration
